# monoatomic ion transport

Organism: Sus scrofa
Source: Gene Ontology annotations
Aspect: biological process
Further genes annotated only to more specific terms: 573
Evidence codes: IEA electronic annotation; ISS sequence or structural similarity

The directed movement of a monoatomic ion into, out of or within a cell, or between cells, by means of some agent such as a transporter or pore. Monatomic ions (also called simple ions) are ions consisting of exactly one atom.

Genes annotated directly (1):
- LASP1 (LIM and SH3 protein 1): involved in, ISS

Genes annotated directly: involved in, IEA (202):
KCNH3, GLRA1, GRIN2B, CHRNA7, KCNA4, P2RX1, GRIK4, SCN9A, KCND1, GLRB, CATSPER3, KCNG2, RYR2, TRPV1, CACNA1A, ZACN, KCND3, SFXN2, GLRA2, SLC12A2, SCN3A, SLC12A4, KCNB2, KCNA3, P2RX7,
GABRP, TRPV3, TPCN1, KCNH1, KCNMA1, TRPV5, HTR3C, TRPM4, SFXN4, GABRA3, CNGA4, HVCN1, KCNG1, TRPM2, SFXN1, CHRNA3, SLC12A7, GABRG2, LOC102167784, GRIN3B, GRIN3A, KCNH2, SLC12A8, SFXN5, ITPR1,
P2RX3, KCNH5, LOC100518860, KCNQ5, SLC12A3, RYR1, KCNH8, SCN5A, GABRA4, FXYD2, CHRNA1, LOC100156142, CACNA1S, GRIN1, GRIA3, CACNA1G, CNGB3, A0A5G2RJA9, GABRB1, KCNA2, CFTR, P2RX2, TRPV2, GABRR2, KCNE1,
CHRND, KCNC4, GRIN2C, SLC4A5, KCNQ3, ITPR2, P2RX4, GABRG3, CHRNA10, LOC106505329, GABRQ, HCN4, GRIK2, KCNA10, WNK1, KCNU1, KCNH4, KCNQ4, SLC12A6, SLC12A9, CHRNA4, A0A287A3M1, GABRR1, KCNB1, SCN1A,
GRIK3, TPCN2, GRID2, SCN4A, CNGA3, GRIA2, CACNA1D, LOC100512810, CHRNB3, GABRD, SLC12A5, NALCN, LOC100620627, GABRA5, KCNS1, CHRNB2, KCNA5, P2RX6, KCNV2, GRIN2D, GRID1, HCN3, KCNV1, TRPA1, GABRA6,
GRIA1, CATSPER1, P2RX5, GABRB3, GRIK5, SCN2A, CNGA1, LOC100525376, CHRNA2, KCNF1, GABRE, KCNE4, SCN11A, SLC9C1, SCN7A, CACNA1C, CACNA1I, CNGA2, CHRNA6, CATSPER2, ITPR3, CACNA1H, KCNC2, SLC12A1, SFXN3,
SCN8A, LOC100625564, GLRA3, GRIA4, KCNH6, KCNA1, KCNS2, SCN10A, GABRB2, CHRNG, KCNC1, GRIN2A, KCNH7, CHRNA5, KCNQ2, GABRG1, KCNA6, HTR3A, TRPC4, RYR3, FXYD1, KCNC3, KCNQ1, CHRNA9, KCNE2,
TRPC5, KCNG4, LOC110255845, KCNS3, GABRA1, CACNA1E, TRPV4, KCNE3, CATSPER4, GABRR3, TRPM1, TMEM266, KCNE5, TRPM3, CACNA1F, GABRA2, GRIK1, KCNG3, CACNA1B, KCNA7, CHRNB1, HCN2, KCND2, HTR3B, HCN1,
LOC100152536, CNGB1

Identifier: GO:0006811
Parent terms: is a transport
Child terms with annotated genes: monoatomic cation transport (656); monoatomic anion transport (118); monoatomic ion transmembrane transport (712)
